Organism: Arabidopsis thaliana
Source: AGRIS AtRegNet

Confirmed direct targets, PMID 25533953 (4):
- AT4G28370 (RING/U-box superfamily protein)
- BLH3 (BEL1-like homeodomain 3)
- PHB (Homeobox-leucine zipper family protein / lipid-binding START domain-containing protein)
- REV (Homeobox-leucine zipper family protein / lipid-binding START domain-containing protein)

Transcription factor: DREB19 (AT2G38340)
